Organism: Mus musculus
Source: Gene Ontology annotations
Aspect: biological process
Evidence codes: IEA electronic annotation; ISO sequence orthology; ISS sequence or structural similarity

Genes annotated directly (4):
- Usp15 (ubiquitin specific peptidase 15): involved in, ISS; IEA; ISO
- Yod1 (YOD1 deubiquitinase): involved in, ISS; IEA; ISO
- Otud6a (OTU domain containing 6A): involved in, ISS; IEA; ISO
- Otud3 (OTU domain containing 3): acts upstream of or within, ISO PMID:26280536

GO term: protein K27-linked deubiquitination
A protein deubiquitination process in which a K27-linked ubiquitin chain, i.e. a polymer of ubiquitin formed by linkages between lysine residues at position 27 of the ubiquitin monomers, is removed from a protein.
Identifier: GO:1990167
Parent terms: is a protein deubiquitination
